Compound: PD227775
Species: Homo sapiens
Database: Probes & Drugs

Targets (4):
- CASP3 (caspase 3): biochemical pActivity 4.92
- SENP6 (SUMO specific peptidase 6): biochemical pActivity 5.53
- SENP7 (SUMO specific peptidase 7): biochemical pActivity 5.58
- SENP8 (SUMO peptidase family member, NEDD8 specific): biochemical pActivity 5.48
